# postsynaptic specialization assembly

Organism: Rattus norvegicus
Source: Gene Ontology annotations
Aspect: biological process
Evidence codes: IDA direct assay; IEA electronic annotation; ISO sequence orthology

The aggregation, arrangement and bonding together of a set of components to form a postsynaptic specialization, a region that lies adjacent to the cytoplasmic face of the postsynaptic membrane.

Genes annotated directly (3):
- Nlgn2 (neuroligin 2): involved in, IEA; ISO
- Crk (CRK proto-oncogene, adaptor protein): involved in, IEA; ISO
- Nlgn3 (neuroligin 3): involved in, IDA (occurs in glutamatergic synapse; occurs in hippocampal formation) PMID:17897391; IDA (occurs in GABA-ergic synapse; occurs in hippocampal formation) PMID:17897391

Genes annotated directly: involved in, ISO (4):
Crkl, Dock7, Nlgn1, Ntng2

Further genes annotated to more specific terms (13):
C1ql3, Zdhhc12, Nrxn1, Nrxn3, Pten, Reln, C1ql2, Shank3, Nrxn2, Slitrk3, Csmd2, Nptx1, Ntrk3

Identifier: GO:0098698
Parent terms: is a organelle assembly; is a postsynaptic specialization organization; part of postsynapse assembly
Child terms with annotated genes: postsynaptic density assembly (14)
